Organism: Rattus norvegicus
Source: Gene Ontology annotations
Aspect: molecular function
Evidence codes: IBA biological aspect of ancestor; IDA direct assay; IEA electronic annotation; ISO sequence orthology

Genes annotated directly (8):
- Slc36a2 (solute carrier family 36 member 2): enables, IBA; ISO
- Slc6a7 (solute carrier family 6 member 7): enables, IDA PMID:10414958; IDA PMID:1350201; ISO
- Slc6a20a (solute carrier family 6 member 20a): enables, IDA (has target start location external side of plasma membrane; has target end location cytoplasmic side of plasma membrane; part of L-proline import across plasma membrane) PMID:15632147; IBA; ISO
- Slc36a1 (solute carrier family 36 member 1): enables, IBA; IEA; ISO
- Slc1a4 (solute carrier family 1 member 4): enables, ISO
- Slc6a20b (solute carrier family 6 member 20b): enables, IDA (has target start location external side of plasma membrane; has target end location cytoplasmic side of plasma membrane; part of L-proline import across plasma membrane) PMID:15632147; IBA; ISO
- Slc36a3 (solute carrier family 36, member 3): enables, IBA
- Slc36a4 (solute carrier family 36 member 4): enables, ISO

GO term: L-proline transmembrane transporter activity
Enables the transfer of L-proline from one side of a membrane to the other. L-proline is pyrrolidine-2-carboxylic acid.
Identifier: GO:0015193
Parent terms: is a neutral L-amino acid transmembrane transporter activity; is a L-amino acid transmembrane transporter activity
